Organism: Homo sapiens
Source: Enrichr library Virus-Host PPI P-HIPSTer 2020
Set type: human proteins that interact, or are predicted to interact, with a virus or viral protein
Resource: http://phipster.org/

Genes (30):
- YWHAG (tyrosine 3-monooxygenase/tryptophan 5-monooxygenase activation protein gamma)
- PCNA (proliferating cell nuclear antigen)
- PKM (pyruvate kinase M1/2)
- YWHAB (tyrosine 3-monooxygenase/tryptophan 5-monooxygenase activation protein beta)
- PAICS (phosphoribosylaminoimidazole carboxylase and phosphoribosylaminoimidazolesuccinocarboxamide synthase)
- HSPA8 (heat shock protein family A (Hsp70) member 8)
- YWHAE (tyrosine 3-monooxygenase/tryptophan 5-monooxygenase activation protein epsilon)
- STAT1 (signal transducer and activator of transcription 1)
- ESR1 (estrogen receptor 1)
- EP300 (EP300 lysine acetyltransferase)
- ATM (ATM serine/threonine kinase)
- HSPA5 (heat shock protein family A (Hsp70) member 5)
- BAG3 (BAG cochaperone 3)
- TARS1 (threonyl-tRNA synthetase 1)
- YWHAQ (tyrosine 3-monooxygenase/tryptophan 5-monooxygenase activation protein theta)
- SMARCA4 (SWI/SNF related BAF chromatin remodeling complex subunit ATPase 4)
- BRCA1 (BRCA1 DNA repair associated)
- RB1 (RB transcriptional corepressor 1)
- APP (amyloid beta precursor protein)
- STAT3 (signal transducer and activator of transcription 3)
- YWHAZ (tyrosine 3-monooxygenase/tryptophan 5-monooxygenase activation protein zeta)
- VARS1 (valyl-tRNA synthetase 1)
- SRC (SRC proto-oncogene, non-receptor tyrosine kinase)
- GRB2 (growth factor receptor bound protein 2)
- RBL1 (RB transcriptional corepressor like 1)
- SFN (stratifin)
- YWHAH (tyrosine 3-monooxygenase/tryptophan 5-monooxygenase activation protein eta)
- RBL2 (RB transcriptional corepressor like 2)
- FN1 (fibronectin 1)
- AHCY (adenosylhomocysteinase)

Gene list: Human alphaherpesvirus 1 tegument host shutoff protein (gene: UL41)
